GO term: histone H3 methyltransferase activity
Species: Sus scrofa
Database: Gene Ontology annotations
Description: Catalysis of the reaction: S-adenosyl-L-methionine + a histone H3 = S-adenosyl-L-homocysteine + a methylated histone H3. Histone methylation generally occurs on either an arginine or a lysine residue.
Identifier: GO:0140938
Synonyms: histone H3 methylase activity
Parent terms: is a histone methyltransferase activity
Child terms with annotated genes: histone H3K79 methyltransferase activity (1); histone H3R17 methyltransferase activity (1); histone H3K4 methyltransferase activity (16); histone H3K9 methyltransferase activity (11); histone H3K36 methyltransferase activity (12); histone H3K27 methyltransferase activity (5); histone H3R2 methyltransferase activity (3); histone H3K56 methyltransferase activity (1)
Aspect: molecular function
Evidence codes: IBA biological aspect of ancestor; IEA electronic annotation

Genes annotated directly (1):
- SETD7 (SET domain containing 7, histone lysine methyltransferase): enables, IBA; IEA

Genes annotated directly: enables, IEA (7):
- ASH1L (ASH1 like histone lysine methyltransferase)
- DOT1L (DOT1 like histone lysine methyltransferase)
- EHMT1 (euchromatic histone lysine methyltransferase 1)
- EHMT2 (euchromatic histone lysine methyltransferase 2)
- KDM6B (lysine demethylase 6B)
- LOC100514009 (histone-lysine N-methyltransferase SETMAR)
- PRDM16 (PR/SET domain 16)

Further genes annotated to more specific terms (32):
CARM1, EZH1, EZH2, JARID2, KMT2A, KMT2B, KMT2C, LOC106509183, METTL23, NSD1, NSD2, NSD3, PRDM2, PRDM7, PRDM8, PRMT6, SETBP1, SETD1A, SETD1B, SETD2, SETD3, SETD4, SETD5, SETDB1, SETDB2,
SMYD1, SMYD2, SMYD3, SMYD5, SUV39H1, SUV39H2, ZNF605
